C6orf58 (Homo sapiens): relations recorded in curated interaction databases

C6orf58 interacts with ANXA1 (IntAct) [PMID 32814053]; CALR (IntAct) [PMID 32814053]; COG2 (BioGRID) [PMID 33961781]; COMMD1 (BioGRID) [PMID 33961781]; DDX31 (IntAct/BioGRID) [PMID 28514442, 33961781]; DLST (IntAct) [PMID 32814053]; FNDC5 (BioGRID) [PMID 33961781]; GKN1 (IntAct/BioGRID) [PMID 28514442, 33961781]; GNG8 (BioGRID) [PMID 33961781]; HBQ1 (BioGRID) [PMID 33961781]; HINT2 (BioGRID) [PMID 33961781]; ITLN2 (BioGRID) [PMID 33961781]; LDLRAP1 (IntAct/BioGRID) [PMID 27107012]; NEK7 (IntAct) [PMID 32814053]; SFXN4 (BioGRID) [PMID 33961781]; SNX27 (IntAct/BioGRID) [PMID 28514442, 33961781]; STK11 (BioGRID) [PMID 33961781]; TIMM10 (BioGRID) [PMID 33961781].